Organism: Danio rerio
Source: FishEnrichr library Phenotype GeneRIF Predicted zscore
Set type: genes predicted for the term from their co-expression with genes already linked to it

Genes (55):
- dock1 (dedicator of cytokinesis 1)
- ephb4b (eph receptor B4b)
- cldne (claudin e)
- tp63 (tumor protein p63)
- gspt1l (G1 to S phase transition 1, like)
- epha4a (eph receptor A4a)
- ajuba (ajuba LIM protein)
- pard6gb (par-6 family cell polarity regulator gamma b)
- lfng (LFNG O-fucosylpeptide 3-beta-N-acetylglucosaminyltransferase)
- e2f1 (E2F transcription factor 1)
- id1 (inhibitor of DNA binding 1, HLH protein)
- gpc4 (glypican 4)
- erbb3a (erb-b2 receptor tyrosine kinase 3a)
- igf2bp1 (insulin like growth factor 2 mRNA binding protein 1)
- net1 (neuroepithelial cell transforming 1)
- sulf1 (sulfatase 1)
- sox2 (SRY-box transcription factor 2)
- col18a1a (collagen type XVIII alpha 1 chain a)
- yap1 (Yes1 associated transcriptional regulator)
- ctnna1 (catenin alpha 1)
- cdon (cell adhesion associated, oncogene regulated)
- ackr3b (atypical chemokine receptor 3b)
- wls (Wnt ligand secretion mediator)
- gli2a (GLI family zinc finger 2a)
- myh9a (myosin, heavy chain 9a, non-muscle)
- dusp6 (dual specificity phosphatase 6)
- znf503 (zinc finger protein 503)
- grhl1 (grainyhead like transcription factor 1)
- plxnb2a.1 (plexin b2a, tandem duplicate 1)
- col1a1b (collagen, type I, alpha 1b)
- hapln1a (hyaluronan and proteoglycan link protein 1a)
- st14a (ST14 transmembrane serine protease matriptase a)
- sox9a (SRY-box transcription factor 9a)
- cdh1 (cadherin 1, type 1, E-cadherin (epithelial))
- lum (lumican)
- cnn2 (calponin 2)
- dld (deltaD)
- tfap2c (transcription factor AP-2 gamma (activating enhancer binding protein 2 gamma))
- cemip2 (cell migration inducing hyaluronidase 2)
- cd2ap (CD2 associated protein)
- creb3l2 (cAMP responsive element binding protein 3 like 2)
- tnpo2a (transportin 2a)
- smo (smoothened, frizzled class receptor)
- sox11b (SRY-box transcription factor 11b)
- amotl2a (angiomotin like 2a)
- notch3 (notch receptor 3)
- boc (BOC cell adhesion associated, oncogene regulated)
- dlx3b (distal-less homeobox 3b)
- ism1 (isthmin 1)
- fzd7b (frizzled class receptor 7b)
- ptch2 (patched 2)
- vangl2 (VANGL planar cell polarity protein 2)
- itgav (integrin subunit alpha V)
- jupa (junction plakoglobin a)
- arf1 (ARF GTPase 1)

Gene set: endodermal cell differentiation
